GO term: double-strand break repair via single-strand annealing
Species: Drosophila melanogaster
Database: Gene Ontology annotations
Description: Repair of a DSB made between two repeated sequences oriented in the same direction occurs primarily by the single strand annealing pathway. The ends of the break are processed by a 5' to 3' exonuclease, exposing complementary single-strand regions of the direct repeats that can anneal, resulting in a deletion of the unique DNA between the direct repeats.
Identifier: GO:0045002
Parent terms: is a double-strand break repair
Child terms with annotated genes: DNA double-strand break processing involved in repair via single-strand annealing (2)
Aspect: biological process
Evidence codes: IMP mutant phenotype

Genes annotated directly (2):
- RecQ5 (RecQ5 helicase): involved in, IMP PMID:21203963
- mei-41 (meiotic 41): involved in, IMP PMID:17194776

Further genes annotated to more specific terms (2):
- CtIP (CTBP-interacting protein)
- mus301 (mutagen-sensitive 301)
